Organism: Homo sapiens
Source: Harmonizome
curated annotations of genes with molecular functions

exo-alpha-sialidase activity: NEU1, NEU2, NEU3, NEU4
  Catalysis of the hydrolysis of alpha-(2->3)-, alpha-(2->6)-, alpha-(2->8)-glycosidic linkages of terminal sialic residues in oligosaccharides, glycoproteins, glycolipids, colominic acid and synthetic substrates. (Gene Ontology, GO_0004308)
phosphoglycerate kinase activity: PGK1, PGK2
  Catalysis of the reaction: 3-phospho-D-glycerate + ATP = 3-phospho-D-glyceroyl phosphate + ADP + H(+). (Gene Ontology, GO_0004618)
diacylglycerol O-acyltransferase activity: DGAT1, DGAT2, DGAT2L6, MOGAT1, MOGAT2, MOGAT3
  Catalysis of the reaction: acyl-CoA + 1,2-diacylglycerol = CoA + triacylglycerol. (Gene Ontology, GO_0004144)
enone reductase activity: AKR1C3
  Catalysis of the reaction: an enone + NADPH + H+ = a ketone + NADP+. (Gene Ontology, GO_0035671)
beta-glucuronidase activity: GUSB, HPSE
  Catalysis of the reaction: a beta-D-glucuronoside + H2O = an alcohol + D-glucuronate. (Gene Ontology, GO_0004566)
interleukin-22 receptor activity: IFNAR2, IL22RA1, IL22RA2
  Combining with interleukin-22 and transmitting the signal from one side of the membrane to the other to initiate a change in cell activity. (Gene Ontology, GO_0042018)
UDP-N-acetylglucosamine 2-epimerase activity: GNE
  Catalysis of the reaction: UDP-N-acetyl-D-glucosamine = UDP-N-acetyl-D-mannosamine. (Gene Ontology, GO_0008761)
interleukin-11 receptor activity: IL11RA, IL6R
  Combining with interleukin-11 and transmitting the signal from one side of the membrane to the other to initiate a change in cell activity. (Gene Ontology, GO_0004921)
benzodiazepine receptor binding: RIMBP3, RIMBP3B, RIMBP3C, TSPO, TSPOAP1
  Interacting selectively and non-covalently with the peripheral benzodiazepine receptor (PBR). (Gene Ontology, GO_0030156)
interleukin-33 binding: IL33R
  Interacting selectively and non-covalently with interleukin-33. (Gene Ontology, GO_0002113)
1-phosphatidylinositol-5-kinase activity: PIKFYVE, PIP5K1A, PIP5K1B
icosanoid receptor activity: CYSLTR1, CYSLTR2, LTB4R, LTB4R2
  Combining with an icosanoid to initiate a change in cell activity. (Gene Ontology, GO_0004953)
heparan sulfate N-acetylglucosaminyltransferase activity: EXT1, EXT2
  Catalysis of the reaction: UDP-N-acetyl-D-glucosamine + heparan sulfate = UDP + (N-acetyl-D-glucosaminyl)-heparan sulfate. (Gene Ontology, GO_0042328)
very-low-density lipoprotein particle receptor binding: APOE, LRPAP1, PCSK9, RELN
  Interacting selectively and non-covalently with a very-low-density lipoprotein receptor. (Gene Ontology, GO_0070326)
glucagon-like peptide 1 receptor activity: GLP1R
arginase activity: ARG1, ARG2
  Catalysis of the reaction: L-arginine + H2O = L-ornithine + urea. (Gene Ontology, GO_0004053)
HNK-1 sulfotransferase activity: CHST10
  Catalysis of the synthesis of the HKK-1 carbohydrate epitope; adds a sulfate group to a precursor, GlcA-beta-(1->3)-Gal-beta-(1->4)-GlcNAc-beta-(1->R), forming sulfo-3GlcA-beta-(1->3)-Gal-beta-(1->4)-GlcNAc-beta-(1->R). (Gene Ontology, GO_0016232)
death receptor agonist activity: EDA, HSPA1A, TNF
squalene monooxygenase activity: SQLE
  Catalysis of the reaction: H(+) + NADPH + O(2) + squalene = (S)-2,3-epoxysqualene + H(2)O + NADP(+). (Gene Ontology, GO_0004506)
nicotinamide-nucleotide adenylyltransferase activity: NMNAT1, NMNAT2, NMNAT3
  Catalysis of the reaction: ATP + nicotinamide nucleotide = diphosphate + NAD+. (Gene Ontology, GO_0000309)
proline dipeptidase activity: PEPD
mannose-1-phosphate guanylyltransferase (GTP) activity: GMPPB
  Catalysis of the reaction: alpha-D-mannose 1-phosphate + GTP = diphosphate + GDP-alpha-D-mannose. (Gene Ontology, GO_0004475)
inositol tetrakisphosphate kinase activity: IPMK, ITPK1, ITPKA, ITPKB, ITPKC
  Catalysis of the reaction: inositol tetrakisphosphate + ATP = inositol pentakisphosphate + ADP. (Gene Ontology, GO_0051765)
ubiquitin-like protein-specific endopeptidase activity: SENP1, SENP5, SENP6, SENP7, SUMO1
diphthine-ammonia ligase activity: DPH6
  Catalysis of the reaction: ATP + diphthine + NH(4)(+) = ADP + diphthamide + H(+) + phosphate. (Gene Ontology, GO_0017178)
orexin receptor activity: HCRTR1, HCRTR2
  Combining with orexin to initiate a change in cell activity. (Gene Ontology, GO_0016499)
[acyl-carrier-protein] S-malonyltransferase activity: MCAT
  Catalysis of the reaction: malonyl-CoA + [acyl-carrier protein] = CoA + malonyl-[acyl-carrier protein]. (Gene Ontology, GO_0004314)
glucagon receptor binding: GCG, GIP
  Interacting selectively and non-covalently with a glucagon receptor. (Gene Ontology, GO_0031769)
3-demethylubiquinol-10 3-O-methyltransferase activity: COQ3
sour taste receptor activity: PKD1L3, PKD2L1
  Combining with soluble sour compounds to initiate a change in cell activity. These receptors are responsible for the sense of sour taste. (Gene Ontology, GO_0033040)

Collection: GO Molecular Function Annotations 2023
